Organism: Drosophila melanogaster
Source: Gene Ontology annotations
Aspect: biological process
Evidence codes: IGI genetic interaction; IMP mutant phenotype

Genes annotated directly (4):
- Klp64D (Kinesin-like protein at 64D): involved in, IMP PMID:30546012
- BicD (Bicaudal D): involved in, IMP PMID:38264934
- rempA (reduced mechanoreceptor potential A): involved in, IGI with Klp64D PMID:30546012
- CG32137 (uncharacterized protein): involved in, IMP PMID:38264934

Further genes annotated to more specific terms (1):
Sec5

GO term: protein transport along microtubule
The directed movement of a protein along a microtubule, mediated by motor proteins.
Identifier: GO:0098840
Parent terms: is a intracellular protein transport; is a transport along microtubule; is a microtubule-based protein transport
Child terms with annotated genes: axo-dendritic protein transport (1)
